Organism: Homo sapiens
Source: miEAA, GO Annotations indirect mature

microRNAs (4):
hsa-miR-7106-3p, hsa-miR-548c-3p, hsa-miR-6772-3p, hsa-miR-532-3p

microRNA set: acetyl-CoA:L-glutamate N-acetyltransferase activity (GO:0004042)
